Organism: Mus musculus
Source: Gene Ontology annotations
Aspect: biological process
Evidence codes: IEA electronic annotation; IGI genetic interaction; IMP mutant phenotype; ISO sequence orthology; ISS sequence or structural similarity

Genes annotated directly (7):
- Mul1 (mitochondrial ubiquitin ligase activator of NFKB 1): involved in, IGI with Prkn (occurs in cerebral cortex neuron) PMID:24898855; IMP (occurs in cerebral cortex neuron) PMID:24898855
- Reg1 (regenerating islet-derived 1): involved in, ISO; IEA
- Plaa (phospholipase A2, activating protein): involved in, IMP PMID:28413018
- Prkn (parkin RBR E3 ubiquitin protein ligase): involved in, IGI with Mul1 (occurs in cerebral cortex neuron) PMID:24898855
- Cacng7 (calcium channel, voltage-dependent, gamma subunit 7): involved in, ISO; IEA
- Slc23a2 (solute carrier family 23 (nucleobase transporters), member 2): involved in, ISO; IEA
- Rnf157 (ring finger protein 157): involved in, ISS; ISO

Genes annotated directly: involved in, IEA; ISO (4):
Cpne5, Rasal1, Syt1, Syt4

Genes annotated directly: involved in, ISO (18):
Cpne6, Picalm, Mecp2, Dock4, Syt3, Afdn, Nedd4l, Cxcr4, Rims2, Sh3glb1, Syt17, Rims1, Syt2, Unc13a, Smurf1, Wnt5a, Itsn2, Cpne9

GO term: positive regulation of dendrite extension
Any process that activates or increases the frequency, rate or extent of dendrite extension.
Identifier: GO:1903861
Synonyms: up regulation of dendrite extension; up-regulation of dendrite extension; upregulation of dendrite extension
Parent terms: is a positive regulation of cell growth; is a positive regulation of developmental growth; is a regulation of dendrite extension
Regulates: positively regulates dendrite extension
